# CLAPO syndrome

Organism: Homo sapiens
Source: Orphanet rare diseases and associated genes

A rare, complex, vascular malformation syndrome characterized by capillary malformation of the lower lip, lymphatic malformation of the face and neck, asymmetry of face and limbs, and partial or generalized overgrowth involving one or more body segments.

Associated genes (1):
- PIK3CA (phosphatidylinositol-4,5-bisphosphate 3-kinase catalytic subunit alpha): disease-causing somatic mutation(s), (not yet assessed) PMID:29446767 PMID:29766551

Identifier: ORPHA:168984
Parent terms: is a PIK3CA-related overgrowth spectrum disorder; is a PIK3CA-related overgrowth spectrum disorder with vascular malformation; is a Syndromic geographic pattern capillary malformation
